microRNA set: negative regulation of calcium ion import (GO:0090281)
Species: Rattus norvegicus
Database: miEAA, GO Annotations mature

microRNAs (1):
- rno-miR-101a-3p
